TCEAL7
Homo sapiens, miEAA, miRTarBase mature

microRNAs (2):
hsa-miR-335-5p hsa-miR-182-5p
